Organism: Homo sapiens
Source: DISEASES (Jensen lab), knowledge channel; confidence from 1 to 5

Genes annotated directly: confidence 5, MedlinePlus (8):
- C2
- C3
- CD46 (CD46 molecule)
- CFB
- CFH
- CFHR5
- CFI
- THBD (thrombomodulin)

Term: complement deficiency
A primary immunodeficiency disease that is the result in a mutation of a gene encoding one of the thirty complement system proteins, produced predominantly in liver, which function to defend against infection and produce inflammation.
Identifier: DOID:626
Synonyms: complement deficiency disease; hereditary complement deficiency disease; inherited complement deficiency disease; inherited complement deficiency diseases
Parent terms: is a primary immunodeficiency disease
Child terms with annotated genes: complement factor I deficiency (1); complement component 2 deficiency (1); atypical hemolytic-uremic syndrome (7)
